Gene list: response to ethanol (GO:0045471)
Species: Drosophila melanogaster
Database: FlyEnrichr library GO Biological Process 2018
Set type: genes annotated to a Gene Ontology biological process

Genes (22):
hang, Drat, Pkc98E, Cat, homer, Ku80, Tao, Uro, DopEcR, Pdk1, inaC, lush, slpr, Crz, Jwa, CrzR, Pxd, ry, Aldh, aru, Pka-R1, whd
